regulation of melanosome organization
Rattus norvegicus, Gene Ontology annotations

Any process that modulates the frequency, rate or extent of melanosome organization.

Identifier: GO:1903056
Synonyms: regulation of melanosome organisation
Parent terms: is a regulation of organelle organization
Regulates: regulates melanosome organization
Aspect: biological process
Evidence codes: IEA electronic annotation; ISO sequence orthology

Genes annotated directly (2):
- Gpr143 (G protein-coupled receptor 143): involved in, IEA; ISO
- Zeb2 (zinc finger E-box binding homeobox 2): involved in, ISO
